# copper ion binding

Organism: Homo sapiens
Source: miEAA, miRPathDB GO Molecular function mature

microRNAs (4):
hsa-miR-3680-5p, hsa-miR-125b-1-3p, hsa-miR-29b-3p, hsa-miR-203a-3p
